# PC(18:1(11Z)/20:4(8Z,11Z,14Z,17Z))

Organism: Homo sapiens
Source: Harmonizome dataset HMDB Metabolites of Enzymes
Set type: metabolite
Association: protein-metabolite associations by manual literature curation
Measurement: association by literature curation

Genes (77):
ABCB4 APOA5 ARFGAP1 ATP10A ATP10B ATP10D ATP11A ATP11B ATP11C ATP8A1 ATP8A2 ATP8B1 ATP8B2 ATP8B3 ATP8B4 ATP9A BDH1 CEPT1 CHKA CHPT1 CLC LCAT LPCAT1 LPCAT2 LPCAT3
LRAT LYPLA1 LYPLA2 MOGAT2 PCTP PCYT1A PCYT1B PEBP1 PEBP4 PEMT PITPNA PITPNB PITPNM1 PITPNM2 PITPNM3 PLA2G10 PLA2G12A PLA2G12B PLA2G15 PLA2G1B PLA2G2A PLA2G2C PLA2G2D PLA2G2E PLA2G2F
PLA2G3 PLA2G4A PLA2G4B PLA2G4C PLA2G4D PLA2G4E PLA2G4F PLA2G5 PLA2G6 PLB1 PLCD3 PLD1 PLD2 PLD3 PLD4 PLD6 PLSCR1 PLSCR2 PLSCR3 PLSCR4 PLSCR5 PLTP PNPLA6 PTDSS1 SCGB1A1
SGMS1 SGMS2

Link: http://www.hmdb.ca/metabolites/HMDB08082
